Organism: Homo sapiens
Source: Enrichr library lncHUB lncRNA Co-Expression
Set type: genes whose expression correlates most with the named gene across public RNA-seq samples
Resource: https://amp.pharm.mssm.edu/lnchub/

Genes (100):
- ACBD3 (acyl-CoA binding domain containing 3)
- ADCY1 (adenylate cyclase 1)
- AFDN (afadin, adherens junction formation factor)
- AHCTF1 (AT-hook containing transcription factor 1)
- AHI1 (Abelson helper integration site 1)
- AKIRIN1 (akirin 1)
- ANGEL2 (angel homolog 2)
- ANKEF1 (ankyrin repeat and EF-hand domain containing 1)
- ANKRD50 (ankyrin repeat domain 50)
- AP2B1 (adaptor related protein complex 2 subunit beta 1)
- ARID4B (AT-rich interaction domain 4B)
- AUTS2 (activator of transcription and developmental regulator AUTS2)
- B3GALNT1 (beta-1,3-N-acetylgalactosaminyltransferase 1 (Globoside blood group))
- BCAS1 (brain enriched myelin associated protein 1)
- BECN1 (beclin 1)
- BROX (BRO1 domain and CAAX motif containing)
- C20orf202 (chromosome 20 open reading frame 202)
- CELSR1 (cadherin EGF LAG seven-pass G-type receptor 1)
- CEP97 (centrosomal protein 97)
- CERS6 (ceramide synthase 6)
- DCAF6 (DDB1 and CUL4 associated factor 6)
- DNAJB12 (DnaJ heat shock protein family (Hsp40) member B12)
- DNAJC5B (DnaJ heat shock protein family (Hsp40) member C5 beta)
- ELP2 (elongator acetyltransferase complex subunit 2)
- EPRS1 (glutamyl-prolyl-tRNA synthetase 1)
- ERCC4 (ERCC excision repair 4, endonuclease catalytic subunit)
- ERICH3 (glutamate rich 3)
- ERMAP (erythroblast membrane associated protein (Scianna blood group))
- ESR1 (estrogen receptor 1)
- EXOC8 (exocyst complex component 8)
- FAM135B (family with sequence similarity 135 member B)
- FBXO28 (F-box protein 28)
- FCRLB (Fc receptor like B)
- FKBP4 (FKBP prolyl isomerase 4)
- GASK1B (golgi associated kinase 1B)
- GDPD1 (glycerophosphodiester phosphodiesterase domain containing 1)
- GNPAT (glyceronephosphate O-acyltransferase)
- GREB1L (GREB1 like retinoic acid receptor coactivator)
- HEATR1 (HEAT repeat containing 1)
- HHAT (hedgehog acyltransferase)
- HOOK1 (hook microtubule tethering protein 1)
- IARS2 (isoleucyl-tRNA synthetase 2, mitochondrial)
- IL20RA (interleukin 20 receptor subunit alpha)
- KAT6B (lysine acetyltransferase 6B)
- KCNJ3 (potassium inwardly rectifying channel subfamily J member 3)
- KIF5B (kinesin family member 5B)
- KLHL12 (kelch like family member 12)
- KPNA6 (karyopherin subunit alpha 6)
- LATS1 (large tumor suppressor kinase 1)
- LGALS8 (galectin 8)
- LRBA (LPS responsive beige-like anchor protein)
- LRRC53 (leucine rich repeat containing 53)
- MAPKAPK2 (MAPK activated protein kinase 2)
- MOCS3 (molybdenum cofactor synthesis 3)
- MYO6 (myosin VI)
- NUP43 (nucleoporin 43)
- NXPE3 (neurexophilin and PC-esterase domain family member 3)
- OR2W3 (olfactory receptor family 2 subfamily W member 3)
- PANK3 (pantothenate kinase 3)
- PBX1 (PBX homeobox 1)
- PGGT1B (protein geranylgeranyltransferase type I subunit beta)
- PPP2R5A (protein phosphatase 2 regulatory subunit B'alpha)
- PTP4A2 (protein tyrosine phosphatase 4A2)
- RAB3GAP2 (RAB3 GTPase activating non-catalytic protein subunit 2)
- RAD21L1 (RAD21 cohesin complex component like 1)
- RERG (RAS like estrogen regulated growth inhibitor)
- RRP15 (ribosomal RNA processing 15 homolog)
- SAMD8 (sterile alpha motif domain containing 8)
- SDE2 (spliceosome associated SDE2)
- SLC30A8 (solute carrier family 30 member 8)
- SNPH (syntaphilin)
- SPRTN (SprT-like N-terminal domain)
- SRP9 (signal recognition particle 9)
- STEAP4 (STEAP4 metalloreductase)
- STMND1 (stathmin domain containing 1)
- SUCO (SUN domain containing ossification factor)
- SUSD4 (sushi domain containing 4)
- TBCD (tubulin folding cofactor D)
- TEX19 (testis expressed 19)
- TLR5 (toll like receptor 5)
- TMEM74B (transmembrane protein 74B)
- TNNI3K (TNNI3 interacting kinase)
- TOMM20 (translocase of outer mitochondrial membrane 20)
- TRIM58 (tripartite motif containing 58)
- TSNAX (translin associated factor X)
- TSNAX-DISC1 (TSNAX-DISC1 readthrough (NMD candidate))
- TXLNA (taxilin alpha)
- TXNDC16 (thioredoxin domain containing 16)
- UGGT1 (UDP-glucose glycoprotein glucosyltransferase 1)
- UHMK1 (U2AF homology motif kinase 1)
- WDR26 (WD repeat domain 26)
- ZC3H11A (zinc finger CCCH-type containing 11A)
- ZFP69B (ZFP69 zinc finger protein B)
- ZNF217 (zinc finger protein 217)
- ZNF281 (zinc finger protein 281)
- ZNF43 (zinc finger protein 43)
- ZNF669 (zinc finger protein 669)
- ZNF730 (zinc finger protein 730)
- ZNHIT6 (zinc finger HIT-type containing 6)
- ZSCAN20 (zinc finger and SCAN domain containing 20)

Gene list: LINC00709
